response to ketone
Homo sapiens, Harmonizome dataset GO Biological Process Annotations 2025

Any process that results in a change in state or activity of a cell or an organism (in terms of movement, secretion, enzyme production, gene expression, etc.) as a result of a ketone stimulus. (Gene Ontology, GO_1901654)

Link: http://amigo.geneontology.org/amigo/term/GO:1901654
Set type: biological process
Association: gene-biological process associations from curated gene annotations
Measurement: association by literature curation

Genes (25):
TGFB3, NR1H3, PTGER4, TGFBR3, GNAS, GHR, CSN1S1, SLIT3, NKX3-1, PTGER1, YAP1, ABCB4, CCL21, GNAQ, UBE3A, THBS1, GNAI1, TGFB1, ABHD2, TGFB2, CAV1, SLIT2, CCL19, WBP2, CCR7
